# ferroxidase activity

Organism: Candidozyma auris
Source: Gene Ontology annotations
Aspect: molecular function
Evidence codes: IEA electronic annotation

Catalysis of the reaction: 4 Fe2+ + 4 H+ + O2 = 4 Fe3+ + 2 H2O.

Genes annotated directly (2):
- B9J08_000517: enables, IEA
- CJI97_004253: enables, IEA

Identifier: GO:0004322
Parent terms: is a oxidoreductase activity, acting on metal ions, oxygen as acceptor
